Organism: Mus musculus
Source: miEAA, miRTarBase mature

microRNAs (1):
- mmu-miR-149-5p

microRNA set: Tcta
